Organism: Xenopus tropicalis
Source: Alliance of Genome Resources disease annotations
Evidence codes: IEA electronic annotation

Associated genes (3):
- f13a1: implicated via orthology, IEA based on F13A1 (Hsa), F13a1 (Mmu)
- f13b: implicated via orthology, IEA based on F13B (Hsa)
- lman1 (lectin, mannose binding 1): implicated via orthology, IEA based on LMAN1 (Hsa)

Disease: factor XIII deficiency
A blood coagulation disease that is characterized by easy bleeding, has symptom prolonged umbilical cord bleeding, epistaxis, bleeding of the gums, menorrhagia, recurrent miscarriages, abnormal scar formation and wound healing, and hemarthrosis, and has material basis in autosomal recessive inheritance of mutation of the F13A1 or F13B gene, which encodes Factor XIII, formally known as fibrin stabilizing factor.
Identifier: DOID:2211
Synonyms: F13B-RELATED CONDITION; Factor XIII Deficiencies; factor XIII deficiency disease; hereditary factor XIII deficiency disease; Laki-Lorand factor deficiency
Parent terms: is a autosomal recessive disease; is a hemorrhagic disease; is a Inherited Blood Coagulation Disease; is a Coagulation Protein Disorders
